# PMC8969903-Table 1.docx-0-BRAF BRAF

Organism: Homo sapiens
Source: Enrichr library Rummagene kinases
Set type: gene sets mined from supplementary tables of open-access papers
Resource: https://rummagene.com/

Genes (10):
- TP53 (tumor protein p53)
- CIC (capicua transcriptional repressor)
- MYCN (MYCN proto-oncogene, bHLH transcription factor)
- SMARCB1 (SWI/SNF related BAF chromatin remodeling complex subunit B1)
- NRAS (NRAS proto-oncogene, GTPase)
- POLD1 (DNA polymerase delta 1, catalytic subunit)
- LTBP4 (latent transforming growth factor beta binding protein 4)
- IDH1 (isocitrate dehydrogenase (NADP(+)) 1)
- FGFR1 (fibroblast growth factor receptor 1)
- MSH6 (mutS homolog 6)

Study: PMC8969903
